Disease: Partington syndrome
Species: Homo sapiens
Database: Alliance of Genome Resources disease annotations
Description: A syndrome characterized by intellectual disability, focal dystonia of the hands and dysarthria.
Identifier: DOID:14744
Synonyms: mental retardation-dystonic movements-ataxia-seizures syndrome; MRX36; MRXS1; Partington X-linked mental retardation syndrome; PRTS; Russell-Silver-Like Syndrome with Skin Pigmentation
Parent terms: is a syndromic X-linked intellectual disability; is a X-linked recessive disease; is a pigmentation disease; is a visual epilepsy; is a Ataxia
Evidence codes: IAGP association of genotype and phenotype

Associated genes (1):
- ARX (aristaless related homeobox): implicated, IAGP PMID:24528893; IAGP
